microRNA set: GO0048546 digestive tract morphogenesis
Species: Rattus norvegicus
Database: miEAA, miRWalk GO mature

microRNAs (3):
rno-miR-1-3p, rno-miR-15b-5p, rno-miR-16-5p
